# nucleosome array spacer activity

Organism: Mus musculus
Source: Gene Ontology annotations
Aspect: molecular function
Evidence codes: IBA biological aspect of ancestor

A histone octamer slider activity that spaces nucleosomes along chromosomal DNA. This activity is involved in assembling chromatin in uniform nucleosome arrays to regulate transcription by RNA polymerases I, II, and III, as well as DNA replication, recombination and repair.

Genes annotated directly: enables, IBA (5):
- Smarca1 (SNF2 related chromatin remodeling ATPase 1)
- Smarca2 (SWI/SNF related BAF chromatin remodeling complex subunit ATPase 2)
- Smarca4 (SWI/SNF related, matrix associated, actin dependent regulator of chromatin, subfamily a, member 4)
- Smarca5 (SNF2 related chromatin remodeling ATPase 5)
- Smarcad1 (SNF2 related chromatin remodeling ATPase with DExD box 1)

Identifier: GO:0140750
Synonyms: nucleosome array spacing activity
Parent terms: is a histone octamer slider activity
